Organism: Homo sapiens
Source: Harmonizome dataset DISEASES Text-mining Gene-Disease Association Evidence Scores
Set type: disease
Association: gene-disease associations from automated text-mining of biomedical literature
Measurement: association by text-mining

Genes (478):
MFSD1, ZNF444, MAML2, PLAG1, CRTC1, ERBB2, KRT14, LDLRAD4, NUP62, TP53, PCNA, DENR, KCNIP4, WIF1, PDZD11, GON4L, CASP14, EWSR1, BIRC5, TNS1, POU5F1B, KRT83, MET, LSS, EGFR,
MIB1, DEFB4A, HMGA2, POU5F1, PTEN, AKT3, ID2, MMP7, PLIN1, NFKB1, MMP13, E2F1, EIF3A, SERPINB6, ZEB2, WNT1, PBX1, LY96, PLIN2, SERPINB3, GADD45A, WNT3A, ID1, STAT3, CD1C,
NFIB, HLA-DQB1, PIP, CDH1, AR, AKT2, HPSE, ZEB1, MMP1, ACCS, CDKN2A, KRT7, MYB, BMI1, ABO, SGTA, CCND1, KRT5, KITLG, MMP9, ISL1, KIT, NR4A1, GLIPR1L1, SUMF2,
MEA1, CYLD, LIMA1, RAB3IP, LYZ, CD44, CRTC3, AMY1B, AMY1C, AMY1A, CPSF4, ALKBH3, KRT20, ENO2, SLC25A3, DNMT1, PYM1, ALKBH2, BECN1, BPIFA1, KRT8, ATR, LALBA, CAPN1, FN1,
MUC1, NKX2-1, AGR3, ZNF473, FBXW9, NFXL1, TDRD12, CRIP1, TG, APEH, PDLIM5, ITGA2, LIMK1, DENND2B, MOCS2, SLC25A31, RNH1, SSH1, IVD, CDH12, PA2G4, KLHL21, PMFBP1, MRM2, CSRP1,
PXN, NKX2-4, JTB, SDCBP, LBX2, SPARC, ST20, KLK14, SLIT3, NUDT3, NUTM1, NR3C2, AIG1, SAT1, BCL2, FAR1, PGR, FUT2, FLOT2, SLC35D3, RESP18, PARVG, MUC6, CTSH, NOTCH1,
TDG, LMCD1, PHKG1, PNLIPRP1, TXNL4A, XYLT1, RUNX3, MECR, STOM, LIMK2, ANKK1, F2, EPHX3, RNPS1, ROPN1, BZW1, TGFB1I1, SYMPK, SNX2, XRN2, CD2BP2, ETV6, MUC4, ALKBH1, RLIM,
INSRR, CHRNA4, CREB3, CST11, SOX4, C8A, DES, NES, RNF34, SMUG1, GMNN, NTRK3, TRIM2, DYNLT3, CCN1, FNDC1, CD6, EVX1, POU3F3, CSRP2, WASF2, ESR1, TWIST2, GLDC, DEFB105B,
SAMD4B, DIABLO, CLIC6, KLK10, ENDOU, MAPK6, LATS1, MMP2, LHX3, SOBP, SYP, POLI, MUC19, CPSF1, NADK, FLOT1, MBD4, MUC5B, CD34, NME3, ALX3, MUC12, NUMA1, SET, PLAGL1,
SELENOI, RASAL1, GPM6B, APOBEC3A, GBX2, PDPN, ADAMTS2, SELENOK, NME1-NME2, GFAP, ERBB3, MKI67, ADA2, LPXN, AACS, PDLIM3, EN1, UAP1, PDLIM2, COCH, MT1H, C19orf48P, DEAF1, GSTM5, KRT15,
IRX6, DMTN, EFNA1, CNTN6, PTN, LVRN, SELENOO, SNHG12, COPB1, CSNK1E, FAM120A, LGALS3, STOML2, BSG, PRKCI, NME2, CALCA, CTSC, ADAM9, BEX1, BEX2, USP22, SCNN1A, NOTCH2, PRICKLE1,
ME1, NOTCH2NLA, SELENOM, IARS1, MDM2, TUBE1, DOCK4, PMF1, ROCK2, DEFB104B, TBX4, DAPK1, SCIN, MMP24, TP53AIP1, DOCK1, EREG, NR4A2, PDGFRA, BRD4, LHX2, KLK15, CREB3L4, NECTIN1, ZNF224,
IRX3, POMGNT1, SOX2, RASSF1, DNPH1, THBS1, FOXL1, MYH11, HGS, MAPRE2, PIK3CA, SH3BP5, CRTC2, PCGF2, MCAM, TFAP2C, KDR, MUC13, DNMT3A, PREP, UCK1, SH3TC2, NID1, GPC5, CCR1,
AKT1, REG4, TNC, PAX8, COPA, PTHLH, ASIC2, NR2F1, CTSL, CTTN, MMP15, ACACB, S1PR5, SOD3, PROM1, DDX47, NTHL1, COL9A3, SPEN, ARID5B, PITX1, SP1, PKN1, LIM2, DKK2,
ROS1, XAGE1B, IGFBP5, PORCN, UCK2, MMP28, CXCL12, NGF, PIR, PAK4, SDC2, RBM15, FHIT, TMPRSS4, BDP1, RUNX1T1, TRAF2, POLB, LTF, FRMD6, IL17C, ARHGEF7, DNMT3B, RAD17, DNMT3L,
PAK1, FUS, C1QBP, AQP1, GALR1, SYN3, TBP, SOCS5, KARS1, LMX1A, SAMD11, ILK, EPHA2, SOX10, GUK1, CASP3, AREG, CTNNB1, CTNNBIP1, HES4, DAD1, SLURP1, BMP2, TJP1, ALX4,
TRIM47, NRP2, LGALS13, PARVA, POU1F1, MMP14, CPEB1, CTAG2, HRAS, B3GAT1, FZD7, SEMA3F, NOTCH4, EN2, PRPH2, ITGB8, ENO3, SRY, HBA2, ABCC1, MUC7, ALDH3A1, NR2F2, RAP1A, RHOA,
DCXR, EIF2AK3, FSCN1, FGFR1, MUC2, VEGFA, SLC7A5, BCAN, ABCG2, MTOR, MIRLET7B, ITGB6, THEM5, LPIN1, CHGA, TERT, RBBP4, NME4, SUFU, ITGB7, TNNT1, STX2, KLKB1, FHL1, XIAP,
PRF1, TPH1, SNAI2, STX1A, HSH2D, KRT13, CYS1, SKP2, HSD11B2, APOBEC3G, FOXE1, FAT1, DAB2, PRDM2, AZGP1, IQGAP1, MAGEA4, FHL2, MC2R, DCD, MAML1, LOXL2, EDNRA, ROBO1, HBA1,
TFEB, SIX5, KRT4

Gene set: salivary gland cancer
An oral cavity cancer that is located_in the salivary gland. (Human Disease Ontology, DOID_8850)
